microRNA set: positive regulation of myosin light chain kinase activity (GO:0035505)
Species: Mus musculus
Database: miEAA, GO Annotations indirect mature

microRNAs (7):
mmu-miR-122-5p, mmu-miR-125b-2-3p, mmu-miR-1298-5p, mmu-miR-15a-5p, mmu-miR-224-5p, mmu-miR-297a-5p, mmu-miR-301b-3p
